blastocyst development
Macaca mulatta, Gene Ontology annotations

The process whose specific outcome is the progression of the blastocyst over time, from its formation to the mature structure. The mammalian blastocyst is a hollow ball of cells containing two cell types, the inner cell mass and the trophectoderm. The blastula follows the morula and precedes the gastrula in the developmental sequence.

Identifier: GO:0001824
Parent terms: is a animal gross anatomical part developmental process; part of in utero embryonic development
Child terms with annotated genes: blastocyst formation (7); blastocyst growth (2)
Aspect: biological process
Evidence codes: IEA electronic annotation

Genes annotated directly (2):
- HAND1 (heart and neural crest derivatives expressed 1): involved in, IEA
- HORMAD1 (HORMA domain containing 1): involved in, IEA

Further genes annotated to more specific terms (8):
CNOT1, CNOT2, CNOT3, FURIN, NBN, TFAP2C, ZP3, ZPR1
